microRNA set: GTPBP4
Species: Homo sapiens
Database: miEAA, miRTarBase mature

microRNAs (30):
hsa-miR-2110, hsa-miR-1260b, hsa-miR-3175, hsa-miR-450a-2-3p, hsa-miR-26b-5p, hsa-miR-6763-5p, hsa-miR-4727-5p, hsa-miR-7161-3p, hsa-miR-6857-5p, hsa-miR-6870-3p, hsa-miR-635, hsa-miR-6825-5p, hsa-miR-1260a, hsa-miR-6810-5p, hsa-miR-6817-5p, hsa-miR-4683, hsa-miR-939-5p, hsa-miR-1343-5p, hsa-miR-1224-3p, hsa-miR-1264, hsa-miR-4715-3p, hsa-miR-4693-3p, hsa-miR-6729-3p, hsa-miR-16-5p, hsa-miR-4769-3p,
hsa-miR-375-3p, hsa-miR-6774-5p, hsa-miR-526b-5p, hsa-miR-92a-1-5p, hsa-miR-3150a-3p
